Organism: Homo sapiens
Source: Harmonizome dataset InterPro Predicted Protein Domain Annotations
Set type: protein domain
Association: protein-protein domain associations by sequence similarity to domain signatures
Measurement: association by computational motif search

Genes (645):
ACKR2, ACKR3, ACKR4, ACKR5, ADORA1, ADORA2A, ADORA2B, ADRA1A, ADRA1B, ADRA1D, ADRA2A, ADRA2B, ADRA2C, ADRB1, ADRB2, ADRB3, AGTR1, AGTR2, APLNR, AVPR1A, AVPR1B, AVPR2, BDKRB1, BDKRB2, BRS3,
C3AR1, C5AR1, C5AR2, CCKAR, CCKBR, CCR1, CCR10, CCR2, CCR3, CCR4, CCR5, CCR6, CCR7, CCR8, CCR9, CCRL2, CHRM1, CHRM2, CHRM3, CHRM4, CHRM5, CMKLR1, CMKLR2, CNR1, CNR2,
CX3CR1, CXCR1, CXCR2, CXCR3, CXCR4, CXCR5, CXCR6, CYSLTR1, CYSLTR2, DRD1, DRD2, DRD3, DRD4, DRD5, EDNRA, EDNRB, F2R, F2RL1, F2RL2, F2RL3, FFAR1, FFAR2, FFAR3, FFAR4, FPR1,
FPR2, FPR3, FSHR, GALR1, GALR2, GALR3, GHSR, GNRHR, GPBAR1, GPER1, GPR101, GPR119, GPR12, GPR132, GPR135, GPR139, GPR141, GPR142, GPR146, GPR148, GPR149, GPR15, GPR150, GPR151, GPR152,
GPR153, GPR161, GPR162, GPR17, GPR171, GPR173, GPR174, GPR176, GPR18, GPR183, GPR19, GPR20, GPR21, GPR22, GPR25, GPR26, GPR27, GPR3, GPR31, GPR32, GPR33, GPR34, GPR35, GPR37, GPR37L1,
GPR39, GPR4, GPR45, GPR50, GPR52, GPR55, GPR6, GPR61, GPR62, GPR63, GPR65, GPR68, GPR75, GPR78, GPR82, GPR83, GPR84, GPR85, GPR87, GPR88, GRPR, HCAR1, HCAR2, HCAR3, HCRTR1,
HCRTR2, HRH1, HRH2, HRH3, HRH4, HTR1A, HTR1B, HTR1D, HTR1E, HTR1F, HTR2A, HTR2B, HTR2C, HTR4, HTR5A, HTR6, HTR7, KISS1R, LGR4, LGR5, LGR6, LHCGR, LOC100996758, LOC101060233, LOC102723532,
LOC102725084, LPAR1, LPAR2, LPAR3, LPAR4, LPAR5, LPAR6, LTB4R, LTB4R2, MAS1, MAS1L, MC1R, MC2R, MC3R, MC4R, MC5R, MCHR1, MCHR2, MLNR, MRGPRD, MRGPRE, MRGPRF, MRGPRG, MRGPRX1, MRGPRX2,
MRGPRX3, MRGPRX4, MTNR1A, MTNR1B, NMBR, NMUR1, NMUR2, NPBWR1, NPBWR2, NPFFR1, NPFFR2, NPSR1, NPY1R, NPY2R, NPY5R, NTSR1, NTSR2, OPN1SW, OPN3, OPN4, OPN5, OPRD1, OPRK1, OPRL1, OPRM1,
OR10A2, OR10A3, OR10A4, OR10A5, OR10A6, OR10A7, OR10AD1, OR10AG1, OR10C1, OR10G3, OR10G4, OR10G7, OR10G8, OR10G9, OR10H1, OR10H2, OR10H3, OR10H4, OR10H5, OR10J1, OR10J3, OR10J5, OR10K1, OR10K2, OR10P1,
OR10Q1, OR10R2, OR10S1, OR10T2, OR10V1, OR10W1, OR10X1, OR10Z1, OR11A1, OR11G2, OR11H1, OR11H12, OR11H2, OR11H4, OR11H6, OR11L1, OR12D2, OR12D3, OR13A1, OR13C2, OR13C3, OR13C4, OR13C5, OR13C8, OR13C9,
OR13D1, OR13F1, OR13G1, OR13H1, OR13J1, OR14A16, OR14C36, OR14I1, OR14J1, OR1A1, OR1A2, OR1B1, OR1C1, OR1D2, OR1D5, OR1E1, OR1E2, OR1F1, OR1G1, OR1I1, OR1J1, OR1J2, OR1J4, OR1K1, OR1L1,
OR1L3, OR1L4, OR1L6, OR1L8, OR1M1, OR1N1, OR1N2, OR1Q1, OR1S1, OR1S2, OR2A1, OR2A12, OR2A14, OR2A2, OR2A25, OR2A4, OR2A5, OR2AE1, OR2AG1, OR2AG2, OR2AK2, OR2AP1, OR2AT4, OR2B11, OR2B2,
OR2B3, OR2B6, OR2C1, OR2C3, OR2D2, OR2D3, OR2F1, OR2F2, OR2G2, OR2G3, OR2G6, OR2H1, OR2H2, OR2J2, OR2J3, OR2K2, OR2L13, OR2L2, OR2L3, OR2L5, OR2L8, OR2M2, OR2M3, OR2M4, OR2M5,
OR2M7, OR2S2, OR2T1, OR2T10, OR2T11, OR2T12, OR2T2, OR2T27, OR2T29, OR2T3, OR2T33, OR2T34, OR2T35, OR2T4, OR2T5, OR2T6, OR2T8, OR2V1, OR2V2, OR2W1, OR2W3, OR2W5, OR2Y1, OR2Z1, OR3A1,
OR3A2, OR3A3, OR4A15, OR4A16, OR4A47, OR4A5, OR4B1, OR4C11, OR4C12, OR4C13, OR4C15, OR4C16, OR4C3, OR4C46, OR4C6, OR4D1, OR4D10, OR4D11, OR4D2, OR4D5, OR4D6, OR4D9, OR4F15, OR4F17, OR4F21,
OR4F3, OR4F4, OR4F5, OR4F6, OR4K1, OR4K13, OR4K14, OR4K15, OR4K17, OR4K2, OR4K5, OR4L1, OR4M1, OR4M2, OR4N2, OR4N5, OR4P4, OR4Q3, OR4S1, OR4S2, OR4X1, OR4X2, OR51A2, OR51A4, OR51A7,
OR51B2, OR51B4, OR51B5, OR51D1, OR51E1, OR51E2, OR51F2, OR51G1, OR51G2, OR51I1, OR51I2, OR51L1, OR51M1, OR51Q1, OR51S1, OR51T1, OR51V1, OR52A1, OR52A5, OR52B2, OR52B4, OR52B6, OR52D1, OR52E2, OR52E4,
OR52E6, OR52E8, OR52H1, OR52I1, OR52I2, OR52J3, OR52K1, OR52K2, OR52L1, OR52M1, OR52N2, OR52N4, OR52N5, OR52R1, OR56A1, OR56A3, OR56A4, OR56A5, OR56B1, OR5A1, OR5A2, OR5AC2, OR5AK2, OR5AN1, OR5AP2,
OR5AR1, OR5AS1, OR5AU1, OR5B12, OR5B17, OR5B2, OR5B21, OR5B3, OR5C1, OR5D13, OR5D14, OR5D16, OR5D18, OR5F1, OR5H1, OR5H14, OR5H15, OR5H2, OR5H6, OR5I1, OR5J2, OR5K1, OR5K2, OR5K3, OR5K4,
OR5L1, OR5L2, OR5M1, OR5M10, OR5M11, OR5M3, OR5M8, OR5M9, OR5P2, OR5P3, OR5T1, OR5T2, OR5T3, OR5V1, OR5W2, OR6A2, OR6B1, OR6B2, OR6B3, OR6C1, OR6C2, OR6C3, OR6C4, OR6C6, OR6C65,
OR6C68, OR6C70, OR6C74, OR6C75, OR6C76, OR6F1, OR6K2, OR6K3, OR6K6, OR6M1, OR6N1, OR6N2, OR6P1, OR6Q1, OR6S1, OR6T1, OR6V1, OR6X1, OR6Y1, OR7A10, OR7A17, OR7A5, OR7C1, OR7C2, OR7D2,
OR7D4, OR7E24, OR7G1, OR7G2, OR7G3, OR8A1, OR8B12, OR8B2, OR8B3, OR8B4, OR8B8, OR8D1, OR8D2, OR8D4, OR8G1, OR8G5, OR8H1, OR8H2, OR8H3, OR8I2, OR8J1, OR8J3, OR8K1, OR8K3, OR8K5,
OR8S1, OR8U1, OR8U3, OR8U9, OR9A2, OR9A4, OR9G1, OR9G4, OR9I1, OR9K2, OR9Q1, OR9Q2, OXER1, OXGR1, OXTR, P2RY1, P2RY10, P2RY11, P2RY12, P2RY13, P2RY14, P2RY2, P2RY4, P2RY6, P2RY8,
PRLHR, PROKR1, PROKR2, PTAFR, PTGDR, PTGDR2, PTGER1, PTGER2, PTGER3, PTGER4, PTGFR, PTGIR, QRFPR, RGR, RHO, RRH, RXFP1, RXFP2, RXFP3, RXFP4, S1PR1, S1PR2, S1PR3, S1PR4, S1PR5,
SSTR1, SSTR2, SSTR3, SSTR4, SSTR5, SUCNR1, TAAR1, TAAR2, TAAR5, TAAR6, TAAR8, TAAR9, TACR1, TACR2, TACR3, TBXA2R, TRHR, TSHR, UTS2R, XCR1

Set: G protein-coupled receptor, rhodopsin-like
Link: https://www.ebi.ac.uk/interpro/entry/IPR000276
